Organism: Homo sapiens
Source: Harmonizome dataset Pathway Commons Protein-Protein Interactions
Set type: interacting protein
Association: protein-protein associations from low-throughput or high-throughput protein-protein interaction data
Measurement: association by data aggregation

Genes (255):
ABCG2, ABI1, ABI2, ADCY2, ADCY5, ADCY6, ADRA2A, ADRA2C, ADRB2, AKT1, AKT2, AKT3, ALDH18A1, ALPP, BAIAP2, BCR, BRK1, BTK, CACNA1A, CACNA1B, CACNA1C, CACNA1D, CACNA1E, CACNA2D2, CACNB2,
CACNB3, CAPN1, CBX1, CD247, CD28, CD3G, CD80, CD86, CEP43, CHCHD3, CNTRL, COG5, COG7, CORO1C, CPM, CPSF6, CSNK1A1, CSNK1A1L, CUX1, CYFIP2, DSG2, EIF4A1, EIF4A2, EXOC3, EXOC4,
FCGR1A, FCGR2A, FCGR3A, FGF1, FGF10, FGF16, FGF17, FGF18, FGF19, FGF2, FGF20, FGF22, FGF23, FGF3, FGF4, FGF5, FGF6, FGF7, FGF8, FGF9, FGFR1, FGFR1OP2, FGFR2, FGFR3, FGFR4,
FHL2, FLOT1, FLOT2, FOLR1, FYN, FZD1, FZD10, FZD2, FZD3, FZD4, FZD5, FZD6, FZD7, FZD8, FZD9, GAB1, GAB2, GARNL3, GCG, GCGR, GNAI1, GNAI2, GNAI3, GNAS, GNB1,
GNB2, GNB3, GNB4, GNG10, GNG11, GNG13, GNG2, GNG3, GNG4, GNG5, GNG7, GNG8, GNGT1, GNGT2, GPRC5A, GPSM1, GPSM2, GRAP2, GRB2, GRK1, GRK2, GRK3, GRK4, GRK5, GRK6,
GRK7, HNRNPA1, HNRNPA1L2, HNRNPCL1, HNRNPH1, HNRNPU, HSBP1, IGHG1, IGHG2, IGHG3, IGHG4, IGKC, IGKV1-5, IGKV4-1, IGLC1, IGLC2, IGLC3, IGLC6, ITK, ITPR1, ITPR2, ITPR3, KCNJ3, KCNJ5, KCNJ6,
KCNJ9, KL, KLB, LAT, LAT2, LCK, LCP2, LGALS1, LGALS3BP, LRP5, LRP6, LRRFIP1, LYN, LYPD3, MEF2A, MET, MISP, MYO18A, NCKAP1, NEXN, NME2, OPN1LW, OPN1MW, OPN1SW, OPN3,
OPN5, PACSIN3, PAN2, PDC, PDPK1, PIK3CA, PIK3CB, PIK3CD, PIK3CG, PKM, PLCB1, PLCB2, PLCB3, PLCB4, PLCG1, PLCG2, POC1A, POC1B, PPP1R12A, PTK2B, RAC1, RAI14, RAP1A, RAP1GAP, RBMX,
RCN1, RCN2, RGR, RHO, RHOA, RIPK3, RPA2, RPL17, RRAS2, RRH, RTN4RL2, SACK1B, SACK1H, SHC1, SOS1, SPECC1, SQSTM1, STOM, SVIL, SYK, TBP, TEC, TMOD3, TPM1, TPM2,
TRIM24, TRIM69, TXK, UBC, VAV1, VAV2, VAV3, WASF1, WASF2, WASF3, WNT1, WNT10A, WNT10B, WNT11, WNT16, WNT2, WNT2B, WNT3, WNT3A, WNT4, WNT5A, WNT5B, WNT6, WNT7A, WNT7B,
WNT8A, WNT8B, WNT9A, WNT9B, ZMYM2

Gene list: GNG12
guanine nucleotide binding protein (G protein), gamma 12.  (NCBI Entrez Gene Database, 55970)
Link: http://www.ncbi.nlm.nih.gov/gene/55970
